Organism: Caenorhabditis elegans
Source: WormEnrichr library RNAi Phenotypes WormBase 2018
Set type: genes associated with a phenotype

Genes (769):
abi-1, acn-1, acs-1, act-1, act-2, agef-1, ahcy-1, alg-1, alg-2, alh-4, anc-1, ani-1, ant-1.3, apb-1, apg-1, apm-1, apr-1, aps-1, aps-2, aptf-2, arf-5, arp-1, arp-6, arx-3, asd-2,
asns-1, ast-1, atp-4, B0280.9, bcas-2, bcat-1, bli-1, bli-3, bli-4, bli-5, bub-1, bud-13, bus-24, bus-8, bus-8A, byn-1, C05C8.7, C06E4.6, C08B11.9, C09G4.4, C15A11.2, C16C10.1, C16D2.1, C26D10.3, C32D5.12,
C35A11.4, C44C1.1, C46G7.1, C47D12.2, C47E8.4, C48B6.2, C52E4.12, C52E4.7, C56A3.8, calu-1, cap-2, capg-1, cars-1, cash-1, cbp-3, ccf-1, cct-6, cdc-25.2, cdc-37, cdc-48.1, cdc-48.2, cdc-48.3, cdc-5L, cdc-6, cdgs-1,
cdh-1, cdk-12, cdk-4, cdk-8, cee-1, ceh-20, ceh-27, ceh-32, ceh-40, ceh-6, ceh-86, cgh-1, cgr-1, chc-1, chk-1, chn-1, chp-1, chtb-1, cir-1, clec-178, clr-1, clsp-1, cnk-1, cnt-1, cogc-1,
cogc-4, col-117, col-125, col-154, col-155, col-157, col-3, col-35, col-84, col-92, col-93, col-94, copa-1, copb-2, copd-1, cope-1, copg-1, copz-1, cpd-1, cpl-1, cpsf-1, cpsf-4, crt-1, csnk-1, cth-2,
cua-1, cuti-1, cutl-13, cyc-1, cyc-2.1, cyd-1, cye-1, cyk-1, cyl-1, cytb-5.1, czw-1, D1069.3, dad-1, daf-18, dao-5, dcp-66, dcr-1, ddb-1, did-2, die-1, din-1, dlc-1, dlg-1, dlk-1, dnsn-1,
dph-1, dpy-14, dpy-22, dpy-23, dpy-30, dpy-4, dre-1, drl-1, dsh-2, duox-2, dve-1, dyn-1, E03H4.8, E04F6.4, ears-1, eas-1, eat-2, ect-2, eef-1A.1, eel-1, egl-18, egl-27, egl-30, egl-46, ego-1,
eif-1, eif-2Bgamma, eif-3.B, eif-3.E, eif-3.H, eif-6, enol-1, enpl-1, eor-1, epc-1, epg-2, epi-1, eps-8, eri-1, erm-1, etr-1, F07E5.9, F09E5.11, F10D11.6, F10E9.4, F10E9.5, F11A10.5, F13C5.2, F21D5.7, F27C1.3,
F27C1.4, F30A10.9, F32H2.6, F33D11.10, F33D4.6, F37A4.6, F37C12.14, F38A1.8, F49C12.11, F49C12.12, F49E2.5, F52C6.3, F53F1.2, F53F4.11, F53G12.4, F54D5.5, F55F8.3, F56B3.2, F56F11.4, F58B3.4, F58E2.4, fat-2, fbn-1, fib-1, fnta-1,
gadr-6, gbf-1, gcs-1, gcy-33, gei-4, gen-1, gex-2, gex-3, gfi-2, gfl-1, glf-1, glp-1, gmd-2, gnrr-6, gon-14, gpch-1, gpr-1, grh-1, gsa-1, gsk-3, gskl-2, gsp-1, gsy-1, gtf-2H2C, H06I04.3,
ham-3, haps-1, hbl-1, hda-2, hel-1, hgrs-1, him-1, his-1, his-10, his-14, his-18, his-28, his-3, his-31, his-37, his-38, his-4, his-46, his-48, his-5, his-50, his-56, his-60, his-65, his-67,
his-7, his-71, his-72, hlh-1, hlh-13, hlh-2, hmg-1.2, hmg-3, hmg-4, hmgs-1, hmr-1, hnd-1, homt-1, hpl-2, hpo-18, hpo-26, hpo-31, hpo-32, hpo-8, hpo-9, hrpu-1, hsf-1, hsp-1, hsp-110, hsp-4,
hsp-90, htz-1, ifa-1, ifa-3, ifb-1, ima-2, imb-2, imp-2, ina-1, inos-1, inpp-1, inx-12, inx-13, inx-8, inx-9, ipgm-1, irx-1, isw-1, isy-1, jun-1, K04C2.2, K04C2.5, K04C2.8, kbp-1, kbp-3,
kin-1, kin-10, kin-18, kin-2, kin-20, klf-3, lag-1, lam-1, lam-2, lars-1, let-268, let-49, let-502, let-522, let-526, let-60, let-607, let-70, let-721, let-754, let-765, let-805, let-92, lev-11, lgc-46,
lgc-54, lido-10, lido-11, lido-14, lin-23, lin-26, lin-29, lin-35, lin-40, lin-41, lin-5, lin-53, lin-59, lin-66, lir-1, lit-1, lmn-1, lpd-2, lpd-6, lpd-9, lpr-3, lpr-5, lron-9, lrp-1, lsm-6,
lsy-22, M03C11.3, M117.3, M162.15, M57.2, mag-1, mam-1, marc-2, mat-1, mat-3, math-33, mcd-1, mcm-3AP, mdt-10, mdt-6, mec-7, mep-1, mes-1, mes-6, mig-1, mig-6, miro-1, mix-1, miz-1, mlt-2,
mlt-3, mlt-7, mlt-8, mlt-9, mnp-1, mog-1, mog-4, mom-2, mom-5, mpk-1, mrp-5, mrpl-41, mrps-17, mrps-22, mrps-35, mtm-3, mua-3, mua-6, myo-1, mys-1, nap-1, ncbp-1, ndk-1, nduf-11, neg-1,
nekl-2, nemp-1, nhr-23, nhr-247, nhr-25, nhr-49, nhr-6, nhr-66, nhr-8, nmt-1, noah-1, noah-2, nol-56, nono-1, npp-1, npp-10, npp-11, npp-20, npp-6, npp-8, nsf-1, nst-1, nstp-10, nstp-3, ntl-3,
nxt-1, odd-2, ogdh-1, orc-1, orc-5, osr-1, ost-1, ostb-1, ostd-1, paa-1, pacs-1, paf-2, pafo-1, pak-1, pan-1, pap-1, par-3, par-5, par-6, pars-1, pas-2, pas-4, pas-5, pas-6, pas-7,
pat-10, pat-12, pat-2, pat-4, pat-6, pat-9, patr-1, pax-3, pbo-1, pbrm-1, pbs-2, pbs-3, pbs-6, pbs-7, pcf-11, pck-1, pdcd-2, pdi-2, pfd-2, pfd-5, pgm-2, pha-4, phf-15, phf-5, pig-1,
pigb-1, plk-1, plrg-1, pod-2, pold-1, ppfr-4, pph-2, pph-4.2, pqn-59, pqn-83, pri-1, pros-1, pry-1, psf-1, ptc-3, ptr-4, pxn-2, pyk-1, pyp-1, pyr-1, R05D3.8, R07E5.19, R07E5.7, R10D12.10, R53.4,
rab-1, rab-11.1, rab-18, rab-5, rack-1, ran-1, ran-3, rbd-1, rbm-22, rbm-39, rbx-1, ref-2, rfp-1, rho-1, rike-1, riok-1, rme-8, rml-4, rnp-5, rnp-6, rnr-1, rpac-40, rpb-2, rpc-1, rpc-2,
rpl-11.2, rpl-12, rpl-15, rpl-18A, rpl-19, rpl-30, rpl-31, rpn-11, rpn-2, rpn-3, rpn-6.1, rpn-7, rpn-8, rpoa-2, rps-12, rps-15, rps-17, rps-20, rps-26, rps-29, rps-3, rps-6, rps-7, rps-9, rpt-1,
rpt-3, rpt-4, rpt-5, rsa-1, rsks-1, rsp-1, rsp-2, rsp-6, rsp-7, rsp-8, rsr-1, rsr-2, rtfo-1, sams-3, sams-4, sams-5, sbp-1, sca-1, scc-3, sdc-2, sdz-24, sec-11, sec-12, sec-23, sec-24.1,
sec-24.2, sec-6, sec-8, sek-1, sel-8, sem-5, set-1, set-16, sex-1, sftb-1, skn-1, skr-1, smap-1, smgl-1, smgl-2, smi-1, smn-1, snap-1, snfc-5, snpc-3.4, snpc-4, snr-5, snr-7, snrp-200, snu-13,
soc-2, sop-3, sor-1, sox-2, spc-1, spcs-1, spcs-2, spcs-3, spk-1, sptf-3, sptl-1, spv-1, sqt-3, srg-69, srpa-68, srpa-72, stc-1, stl-1, stn-1, subs-4, sumv-2, sur-6, swsn-1, swsn-3, swsn-7,
swsn-9, syd-9, syf-1, syf-2, syx-5, T07E3.3, T19A5.3, T19B10.2, T23D8.3, T24H7.8, T25B9.9, T28D6.5, T28D6.6, taf-4, taf-5, tag-267, tag-297, tag-335, tam-1, tars-1, tat-4, tba-2, tbb-2, tbx-8, tbx-9,
tfg-1, tgs-1, tir-1, tln-1, tmem-131, tni-3, toe-1, tom-1, top-1, tpst-1, tpxl-1, trr-1, try-12, tsg-101, ttc-4, ttr-14, uaf-1, ubc-1, ubc-9, ubq-1, ufd-1, unc-108, unc-112, unc-15, unc-32,
unc-37, unc-39, unc-52, unc-59, unc-60, unc-62, unc-78, unc-97, utp-11, utp-14, vab-10, vha-1, vha-10, vha-11, vha-12, vha-15, vha-16, vha-17, vha-19, vha-20, vha-3, vha-4, vha-5, vha-6, vha-8,
vha-9, vhp-1, VM106R.1, vps-11, vps-13D, vps-16, vps-20, vps-24, vps-32.1, vps-36, vps-4, W02D3.4, W04A8.1, W04C9.5, W05F2.4, wbp-11, wht-3, wts-1, xpo-1, xrn-2, Y10G11A.1, Y38A10A.2, Y39E4B.13, Y48A6C.6, Y48B6A.13,
Y52B11A.10, Y57A10A.27, Y57E12AL.6, Y57G11C.31, Y67D2.2, Y71H2AL.2, Y75B8A.7, Y79H2A.3, Y87G2A.1, Y95B8A.4, yju-2, zfh-2, zfp-1, ZK1127.3, ZK1127.4, ZK1127.5, ZK1240.1, ZK1248.11, ZK899.2

Gene set: larval lethal WBPhenotype:0000054
